Organism: Caenorhabditis elegans
Source: WormEnrichr library GO Molecular Function GeneRIF Predicted zscore
Set type: genes predicted for the term from their co-expression with genes already linked to it

Genes (200):
aap-1, ani-1, apc-1, apc-17, apr-1, aspm-1, athp-2, atm-1, B0001.5, B0391.8, B0432.10, B0511.12, bath-11, bath-14, bath-21, bath-34, bath-7, baz-2, bltp-2, bmk-1, brf-1, C04A11.2, C06A5.3, C16C8.21, C18H2.2,
C28A5.1, cam-1, capg-1, catp-8, cbp-1, cdc-25.2, cdk-11.1, ced-4, ceh-44, ceh-58, chd-3, chd-7, cip-2A, citk-1, citk-2, coh-1, crb-1, dcap-2, dcr-1, dog-1, dom-3, duo-2, ebax-1, edc-4, egl-27,
ekl-6, emb-5, F12F6.1, F23H11.2, F25G6.1, F28H6.4, F31A3.5, F40F8.11, F52C6.3, F54B3.1, F59H6.2, fan-1, fbxa-118, fbxa-198, gei-6, gfl-1, gid-1, gon-14, gon-4, gro-1, hcp-6, him-1, hira-1, hmp-1, hmp-2,
hrpk-2, htp-3, icp-1, ints-2, ints-4, inx-7, isw-1, jmjd-1.2, K01A11.3, K06B9.4, klp-19, let-363, let-418, let-502, let-526, let-711, lex-1, lin-13, lsy-12, M03D4.5, mab-20, mcd-1, mcm-7, meg-4, mel-11,
mes-3, mes-4, met-2, mtcu-1, mtk-1, mtm-1, nfi-1, nhr-249, noca-1, nop-1, npp-10, npp-21, npp-6, nrde-1, orc-4, pbrm-1, pcaf-1, pgs-1, pig-1, pis-1, plk-1, pole-1, polq-1, pqn-65, prp-8,
R05D3.8, R09F10.3, rad-54.L2, rbr-2, rde-10, rgr-1, rif-1.1, rig-4, rin-1, rmh-1, rod-1, rrf-3, rsa-2, scc-1, scc-3, sdc-1, set-16, set-28, sftb-1, sin-3, sir-2.4, smc-3, smc-4, smgl-2, snpc-4,
sor-1, spat-3, spdl-1, spr-5, spt-5, srgp-1, supr-1, sur-2, swsn-4, swsn-7, T07F8.4, T09B4.5, T16G12.6, taf-1, tam-1, tbck-1, teg-4, tim-1, toe-1, tol-1, top-2, tra-2, trr-1, ttc-17, ubr-5,
unc-40, unc-71, vab-1, viln-1, vps-18, vps-51, W05H9.2, W05H9.4, W06A11.4, wnk-1, Y105C5A.31, Y119C1A.1, Y34D9A.3, Y37H2A.18, Y50D4A.1, Y57A10A.4, Y57A10A.7, Y61A9LA.5, Y79H2A.4, ythc-2, zen-4, ZK686.6, ztf-18, ztf-8, zyg-9

Gene set: single-stranded DNA binding (GO:0003697)
